Organism: Homo sapiens
Source: CellMarker 2.0
Tissue: Peripheral blood
Condition: normal

Marker genes (54):
- ANXA2P2 (annexin A2 pseudogene 2): single-cell sequencing (PMID 28622514)
- ATP2B1 (ATPase plasma membrane Ca2+ transporting 1): single-cell sequencing (PMID 28622514)
- B3GNT2 (UDP-GlcNAc:betaGal beta-1,3-N-acetylglucosaminyltransferase 2): single-cell sequencing (PMID 28622514)
- BIRC3 (baculoviral IAP repeat containing 3): single-cell sequencing (PMID 28622514)
- CASP2 (caspase 2): single-cell sequencing (PMID 28622514)
- CCDC141 (coiled-coil domain containing 141): single-cell sequencing (PMID 28622514)
- CCM2 (CCM2 scaffold protein): single-cell sequencing (PMID 28622514)
- CCR10 (C-C motif chemokine receptor 10): single-cell sequencing (PMID 28622514, 29361178)
- CCR4 (C-C motif chemokine receptor 4): single-cell sequencing (PMID 28622514)
- CCR8 (C-C motif chemokine receptor 8): single-cell sequencing (PMID 28622514)
- CD101 (CD101 molecule): experiment (PMID 21159825)
- CD3: experiment (PMID 28777444)
- CD4 (CD4 molecule): experiment (PMID 21159825, 22982718, 28777444); single-cell sequencing (PMID 29230012)
- CD52 (CD52 molecule): single-cell sequencing (PMID 29361178)
- CLDND1 (claudin domain containing 1): single-cell sequencing (PMID 28622514)
- CMTM7 (CKLF like MARVEL transmembrane domain containing 7): single-cell sequencing (PMID 29361178)
- CORO7 (coronin 7): single-cell sequencing (PMID 28622514)
- CORO7-PAM16 (CORO7-PAM16 readthrough): single-cell sequencing (PMID 28622514)
- CPNE2 (copine 2): single-cell sequencing (PMID 28622514)
- CTLA4 (cytotoxic T-lymphocyte associated protein 4): single-cell sequencing (PMID 29230012)
- ELK3 (ETS transcription factor ELK3): single-cell sequencing (PMID 28622514)
- ENTPD1 (ectonucleoside triphosphate diphosphohydrolase 1): reported as CD39; experiment (PMID 19957514, 20487644)
- F5 (coagulation factor V): single-cell sequencing (PMID 28622514)
- FAM110A (family with sequence similarity 110 member A): single-cell sequencing (PMID 28622514)
- FANK1 (fibronectin type III and ankyrin repeat domains 1): single-cell sequencing (PMID 28622514)
- FCMR (Fc mu receptor): single-cell sequencing (PMID 28622514)
- FCRL3 (Fc receptor like 3): experiment (PMID 25762785); single-cell sequencing (PMID 28622514)
- FOXP3 (forkhead box P3): experiment (PMID 22982718, 28777444); single-cell sequencing (PMID 28622514, 29230012, 29361178)
- GLRX (glutaredoxin): single-cell sequencing (PMID 28622514)
- HAPLN3 (hyaluronan and proteoglycan link protein 3): single-cell sequencing (PMID 28622514)
- HPGD (15-hydroxyprostaglandin dehydrogenase): single-cell sequencing (PMID 28622514)
- IKZF2 (IKAROS family zinc finger 2): single-cell sequencing (PMID 28622514)
- IL10RA (interleukin 10 receptor subunit alpha): single-cell sequencing (PMID 28622514)
- IL2RA (interleukin 2 receptor subunit alpha): reported as CD25; experiment (PMID 21159825, 22982718, 28777444); single-cell sequencing (PMID 28622514, 29230012, 29361178)
- IL2RB (interleukin 2 receptor subunit beta): reported as CD122; experiment (PMID 17349011)
- ISG20 (interferon stimulated exonuclease gene 20): single-cell sequencing (PMID 28622514)
- LMNA (lamin A/C): single-cell sequencing (PMID 28622514)
- PDP1 (pyruvate dehydrogenase phosphatase catalytic subunit 1): single-cell sequencing (PMID 28622514)
- PI16 (peptidase inhibitor 16): single-cell sequencing (PMID 28622514)
- REREP3 (arginine-glutamic acid dipeptide repeats pseudogene 3): single-cell sequencing (PMID 28622514)
- RNF214 (ring finger protein 214): single-cell sequencing (PMID 28622514)
- RTKN2 (rhotekin 2): single-cell sequencing (PMID 28622514)
- SAMHD1 (SAM and HD domain containing deoxynucleoside triphosphate triphosphohydrolase 1): single-cell sequencing (PMID 28622514)
- SELPLG (selectin P ligand): single-cell sequencing (PMID 28622514)
- SNX20 (sorting nexin 20): single-cell sequencing (PMID 28622514)
- STAM (signal transducing adaptor molecule): single-cell sequencing (PMID 28622514)
- TBC1D4 (TBC1 domain family member 4): single-cell sequencing (PMID 28622514)
- TIGIT (T cell immunoreceptor with Ig and ITIM domains): experiment (PMID 25762785)
- TLDC2 (TBC/LysM-associated domain containing 2): single-cell sequencing (PMID 28622514)
- TMT1A (thiol methyltransferase 1A): single-cell sequencing (PMID 28622514)
- TRIM16 (tripartite motif containing 16): single-cell sequencing (PMID 28622514)
- TTC39C (tetratricopeptide repeat domain 39C): single-cell sequencing (PMID 28622514)
- TTN (titin): single-cell sequencing (PMID 28622514)
- USP15 (ubiquitin specific peptidase 15): single-cell sequencing (PMID 28622514)

Cell type: Regulatory T (Treg) cell, Peripheral blood
Cell Ontology: CL:0000815
Papers: The levels of CD4+CD25+ regulatory T cells in paediatric patients with allergic rhinitis and bronchial asthma. Clinical and experimental immunology 2007 (PMID 17349011) | [Expression of FOXP3 in CD4+ CD39+ T cells of patients with systemic lupus erythematosus and dynamic observation of treatment with glucocorticoid]. Zhonghua yi xue za zhi 2009 (PMID 19957514) | [Phenotypical and functional characteristic of FoxP3(+);CD39(+); regulatory T cells in humans]. Xi bao yu fen zi mian yi xue za zhi = Chinese journal of cellular and molecular 2010 (PMID 20487644) | CD101 expression and function in normal and rheumatoid arthritis-affected human T cells and monocytes/macrophages. The Journal of rheumatology 2010 (PMID 21159825) | Relation of circulating T cell profiles to airway inflammation and asthma control in asthmatic pregnancy. Acta physiologica Hungarica 2012 (PMID 22982718) | Coexpression of TIGIT and FCRL3 identifies Helios+ human memory regulatory T cells. Journal of immunology (Baltimore, Md. : 1950) 2015 (PMID 25762785) | Landscape of Infiltrating T Cells in Liver Cancer Revealed by Single-Cell Sequencing. Cell 2017 (PMID 28622514) | Intracellular Cytokine Detection by Flow Cytometry in Surface Marker-Defined Human Peripheral Blood Mononuclear T Cells. Current protocols in toxicology 2017 (PMID 28777444)
